# GBAF complex

Organism: Homo sapiens
Source: Harmonizome dataset GO Cellular Component Annotations 2023
Set type: cellular component
Association: gene-cellular component associations from curated gene annotations
Measurement: association by literature curation

Genes (14):
- BCL7A (BAF chromatin remodeling complex subunit BCL7A)
- BRD9 (bromodomain containing 9)
- BICRAL (BICRA like chromatin remodeling complex associated protein)
- SMARCA2 (SWI/SNF related BAF chromatin remodeling complex subunit ATPase 2)
- BCL7C (BAF chromatin remodeling complex subunit BCL7C)
- SMARCC1 (SWI/SNF related BAF chromatin remodeling complex subunit C1)
- SMARCA4 (SWI/SNF related BAF chromatin remodeling complex subunit ATPase 4)
- ACTB (actin beta)
- BICRA (BRD4 interacting chromatin remodeling complex associated protein)
- SMARCD1 (SWI/SNF related BAF chromatin remodeling complex subunit D1)
- ACTL6A (actin like 6A)
- SS18 (SS18 subunit of BAF chromatin remodeling complex)
- BCL7B (BAF chromatin remodeling complex subunit BCL7B)
- ACTL6B (actin like 6B)

Link: http://amigo.geneontology.org/amigo/term/GO:0140288
